Organism: Macaca mulatta
Source: Gene Ontology annotations
Aspect: molecular function
Evidence codes: IBA biological aspect of ancestor; IEA electronic annotation

Genes annotated directly (2):
- GUSBA (glucuronidase, beta, a): enables, IEA; IBA
- KL (klotho): enables, IEA

GO term: beta-glucuronidase activity
Catalysis of the reaction: a beta-D-glucuronoside + H2O = an alcohol + D-glucuronate.
Identifier: GO:0004566
Parent terms: is a glucuronidase activity
